Organism: Drosophila melanogaster
Source: FlyEnrichr library GO Biological Process GeneRIF
Set type: genes linked to the term through PubMed papers that mention both

Genes (10):
- CTCF (CTCF)
- ari-1 (ariadne 1)
- 192347
- Chro (Chromator)
- Cp190 (Centrosomal protein 190kD)
- su(Hw) (suppressor of Hairy wing)
- shep (alan shepard)
- mod(mdg4) (modifier of mdg4)
- Kdm4A (Lysine demethylase 4A)
- park (parkin)

Gene set: nucleus organization (GO:0006997)
